# ribosomal large subunit binding

Organism: Schizosaccharomyces pombe
Source: Gene Ontology annotations
Aspect: molecular function
Evidence codes: IBA biological aspect of ancestor; IDA direct assay; IEA electronic annotation

Binding to a large ribosomal subunit.

Genes annotated directly (7):
- cid14 (TRAMP complex poly(A) polymerase subunit Cid14): enables, IDA PMID:20403971
- nmd3 (export adaptor Nmd3): enables, IEA; IBA
- rkr1 (ubiquitin-protein ligase E3): enables, IBA
- rqc2 (ribosome quality control complex subunit Rqc2): enables, IBA
- rrf1 (translation termination factor Rrf1): enables, IBA
- SPOM_SPAC27E2.03C (Obg-like ATPase): enables, IEA
- tif6 (translation initiation factor-like ribosome biogenesis protein): enables, IBA; IEA

Further genes annotated to more specific terms (1):
mba1

Identifier: GO:0043023
Parent terms: is a ribosome binding
Child terms with annotated genes: mitochondrial large ribosomal subunit binding (1)
